H4K8ac_IMR90 (part 1 of 3)
Homo sapiens, Harmonizome dataset Roadmap Epigenomics Histone Modification Site Profiles

Set type: histone modification site profile
Association: gene-histone modification site profile associations by modification of histone near gene in cell or tissue
Measurement: histone DNA-binding by ChIP-seq

Genes (6226):
A2M, A4GALT, AACS, AADAT, AAGAB, AAR2, AARS1, AARS2, AARSD1, AASDH, AASS, AATF, ABCA11P, ABCA5, ABCA8, ABCB7, ABCB8, ABCC1, ABCC10, ABCD4, ABCE1, ABCF2, ABCF3, ABCG2, ABHD1,
ABHD10, ABHD11, ABHD17B, ABHD17C, ABHD18, ABHD3, ABHD6, ABI3, ABITRAM, ABL1, ABL2, ABRACL, ABRAXAS2, ABT1, ABTB1, ACAA2, ACACA, ACAD10, ACAD11, ACAD8, ACAD9, ACADM, ACADS, ACADSB, ACAT1,
ACBD3, ACBD5, ACCS, ACER2, ACER3, ACO2, ACOT1, ACOT13, ACOT7, ACOT9, ACOX2, ACOX3, ACP3, ACSL3, ACSL4, ACSM3, ACSS1, ACTR10, ACTR2, ACTR5, ACTR6, ACVR2A, ADAM12, ADAMTS12, ADAMTS3,
ADAMTS4, ADAMTS7, ADAMTSL1, ADAMTSL5, ADAR, ADAT1, ADAT2, ADAT3, ADCK1, ADCK5, ADCY3, ADGRG6, ADIPOR1, ADIRF, ADISSP, ADK, ADNP, ADO, ADORA2B, ADPRM, ADPRS, ADRB2, ADSL, ADSS2, AEBP2,
AFF4, AFG1L, AFG2B, AFG3L1P, AFG3L2, AFMID, AFTPH, AGA, AGBL3, AGBL5, AGGF1, AGK, AGL, AGMAT, AGO3, AGO4, AGPAT2, AGPAT5, AGPS, AHCYL2, AHR, AHSA1, AIFM1, AIG1, AIMP2,
AIP, AIRIM, AK2, AK3, AK7, AK8, AK9, AKAP1, AKAP13, AKAP7, AKAP8, AKAP8L, AKAP9, AKIRIN1, AKR1A1, AKR1B1, AKR1C2, AKT1S1, AKT2, AKTIP, ALDH18A1, ALDH4A1, ALDH7A1, ALDH9A1, ALDOA,
ALDOC, ALG1, ALG10, ALG10B, ALG11, ALG13, ALG14, ALG2, ALG3, ALG6, ALG8, ALG9, ALKBH1, ALKBH3, ALKBH4, ALKBH5, ALKBH6, ALPK1, ALPK2, ALPL, ALS2, ALYREF, AMACR, AMDHD1, AMER1,
AMOT, AMZ2, AMZ2P1, ANAPC1, ANAPC10, ANAPC11, ANAPC16, ANAPC2, ANAPC4, ANAPC7, ANGEL2, ANGPTL5, ANKFY1, ANKH, ANKLE2, ANKRA2, ANKRD13C, ANKRD13C-DT, ANKRD13D, ANKRD17, ANKRD18B, ANKRD26, ANKRD28, ANKRD31, ANKRD36,
ANKRD36B, ANKRD37, ANKRD40, ANKRD42, ANKRD49, ANKZF1, ANO10, ANTKMT, ANTXR1, ANXA2R, ANXA4, ANXA7, AOPEP, AOX1, AP1AR, AP1B1, AP1M1, AP1S2, AP2A1, AP2B1, AP2S1, AP3B1, AP3M1, AP3S1, AP3S2,
AP4M1, AP5M1, AP5Z1, APBB1, APBB2, APBB3, APEH, APEX1, APH1B, APLF, APLP2, APOBEC3B, APOBEC3C, APOBEC3D, APOBEC3F, APOBEC3G, APOBEC3H, APOL1, APOM, APOO, APOOL, APPBP2, APPL1, APTX, AQP11,
AQR, ARAF, ARAP1, ARAP3, ARB2A, ARCN1, AREL1, ARF3, ARF6, ARFGAP2, ARFGEF1, ARFGEF2, ARFIP1, ARFIP2, ARFRP1, ARGLU1, ARHGAP10, ARHGAP12, ARHGAP22, ARHGAP23, ARHGAP5, ARHGEF1, ARHGEF10, ARHGEF10L, ARHGEF18,
ARHGEF3, ARHGEF37, ARID1B, ARID2, ARID3B, ARID4B, ARIH1, ARIH2, ARK2N, ARL1, ARL14EP, ARL15, ARL16, ARL2BP, ARL4A, ARL5A, ARL6, ARL6IP1, ARL6IP5, ARL6IP6, ARL8A, ARL8B, ARMC1, ARMC10, ARMC5,
ARMC6, ARMC7, ARMC8, ARMCX1, ARMCX3, ARMCX4, ARMCX5-GPRASP2, ARMH3, ARNT2, ARPC3, ARPC4, ARPC4-TTLL3, ARPIN, ARPIN-AP3S2, ARPP19, ARRDC1, ARRDC1-AS1, ARRDC2, ARSA, ARSL, ART4, ARV1, ASAH1, ASAH2B, ASAP3,
ASB13, ASB16-AS1, ASB2, ASB3, ASB8, ASCC2, ASCC3, ASF1A, ASH2L, ASNS, ASNSD1, ASPHD2, ASTE1, ASXL2, ATAD1, ATAD3A, ATAD3B, ATAD5, ATE1, ATF2, ATF5, ATF6, ATF7IP, ATG10, ATG101,
ATG12, ATG13, ATG14, ATG16L2, ATG2B, ATG3, ATG4A, ATG4B, ATG4C, ATG4D, ATG5, ATG9A, ATM, ATP10D, ATP11A, ATP11B, ATP13A2, ATP1A1-AS1, ATP23, ATP2A3, ATP2B4, ATP5F1A, ATP5F1B, ATP5F1C, ATP5MC1,
ATP5MC3, ATP5ME, ATP5MG, ATP5MJ, ATP5MK, ATP5PB, ATP5PF, ATP5PO, ATP6AP1, ATP6AP2, ATP6V0A2, ATP6V0B, ATP6V0C, ATP6V0E1, ATP6V1C1, ATP6V1E1, ATP6V1G1, ATP8B2, ATP8B3, ATP9A, ATP9B, ATPAF1, ATPSCKMT, ATR, ATRAID,
ATRIP, ATRN, ATXN1L, ATXN2L, ATXN7, ATXN7L1, ATXN7L2, AURKA, AURKAIP1, AURKB, AURKC, AVEN, AVPI1, AXDND1, AXIN1, B3GALNT1, B3GALNT2, B3GALT6, B3GAT3, B3GNT2, B3GNT9, B4GALT2, B4GALT3, B4GALT5, B4GALT7,
B9D1, BAALC-AS2, BABAM1, BAD, BAG1, BAG5, BAHD1, BANF1, BANK1, BAP1, BATF2, BBC3, BBLN, BBOF1, BBS1, BBS12, BBS2, BBS4, BBS5, BBS7, BBS9, BCAP29, BCAS2, BCAS3, BCAT2,
BCCIP, BCKDHA, BCKDHB, BCL2A1, BCL2L12, BCL2L13, BCL7B, BCO2, BCRP3, BCS1L, BDNF-AS, BDP1, BECN1, BEST1, BHMT2, BICD1, BICD2, BICDL3P, BIN1, BIRC2, BIRC6, BLCAP, BLM, BLMH, BLOC1S2,
BLOC1S4, BLOC1S5, BLOC1S5-TXNDC5, BLOC1S6, BLTP2, BLTP3A, BLTP3B, BLVRB, BLZF1, BMERB1, BMS1, BMS1P4, BNC2, BNIP1, BNIP2, BNIP3, BOC, BOD1L1, BOP1, BORA, BORCS5, BORCS8, BORCS8-MEF2B, BPHL, BPNT1,
BPNT2, BRAF, BRAP, BRCA1, BRCA2, BRCC3, BRD3OS, BRD7, BRD8, BRD9, BRK1, BRME1, BRMS1, BRPF1, BRPF3, BRWD1, BSCL2, BSDC1, BST1, BTAF1, BTBD10, BTBD2, BTBD6, BTBD7, BTBD8,
BTBD9, BTD, BTF3, BTF3L4, BTG2, BTN2A2, BTN3A1, BTN3A3, BUD13, BUD23, BUD31, BZW2, C10orf88, C11orf52, C11orf58, C11orf65, C12orf57, C12orf60, C14orf119, C14orf39, C15orf40, C15orf61, C16orf46, C16orf95, C17orf100,
C17orf107, C17orf67, C17orf75, C18ORF21, C18orf54, C19orf12, C19orf25, C19orf44, C19orf47, C19orf48P, C19orf53, C1D, C1GALT1, C1GALT1C1, C1orf174, C1orf216, C1orf35, C1orf52, C1orf53, C1QBP, C1QTNF2, C1R, C1RL-AS1, C21orf91, C22orf15,
C2CD2L, C2CD3, C2CD5, C2orf42, C2orf68, C2orf69, C2orf76, C3AR1, C3orf38, C3orf52, C3orf62, C3orf70, C4orf36, C4orf46, C5orf15, C5orf22, C5orf34, C5orf46, C5orf63, C6orf52, C7orf25, C8orf33, C8orf44, C8orf44-SGK3, C8orf76,
C9orf163, C9orf40, C9orf43, C9orf78, C9orf85, CA12, CA13, CA14, CAAP1, CAB39, CABIN1, CACNA2D1, CACNB3, CACTIN, CAD, CAGE1, CALCOCO1, CALCOCO2, CALCRL, CALM2, CALR3, CALU, CAMK1G, CAMK4, CAMLG,
CAMSAP1, CAMTA2, CAND1, CAND2, CANX, CAP2, CAPG, CAPN10, CAPN5, CAPN7, CAPNS1, CAPRIN1, CAPRIN2, CAPZA1, CAPZA2, CAPZB, CARD10, CARD8, CARD8-AS1, CARINH, CARS1, CASC15, CASC2, CASD1, CASK,
CASP10, CASP12, CASP6, CASP8, CASP8AP2, CASP9, CAST, CASTOR3P, CAT, CATSPER2P1, CATSPERE, CATSPERT, CAVIN1, CBFA2T2, CBL, CBLB, CBR1, CBR4, CBX3, CBX3P2, CBY1, CC2D1A, CC2D1B, CC2D2A, CC2D2B,
CCAR1, CCBE1, CCDC102A, CCDC112, CCDC121, CCDC122, CCDC124, CCDC126, CCDC134, CCDC136, CCDC137, CCDC138, CCDC142, CCDC144BP, CCDC15, CCDC150, CCDC157, CCDC159, CCDC163, CCDC167, CCDC169, CCDC169-SOHLH2, CCDC171, CCDC174, CCDC180,
CCDC181, CCDC184, CCDC191, CCDC22, CCDC24, CCDC25, CCDC28A, CCDC28B, CCDC32, CCDC34, CCDC38, CCDC39, CCDC40, CCDC43, CCDC51, CCDC59, CCDC6, CCDC61, CCDC62, CCDC66, CCDC7, CCDC74B, CCDC77, CCDC81, CCDC83,
CCDC86, CCDC89, CCDC9, CCDC93, CCDC97, CCNB1, CCNB1IP1, CCNB2, CCNC, CCND1, CCNDBP1, CCNF, CCNG1, CCNH, CCNI, CCNJL, CCNK, CCNL1, CCNQ, CCNT2, CCNYL1, CCPG1, CCRL2, CCT2, CCT3,
CCT4, CCT5, CCT6A, CCT6A2P, CCT6A3P, CCT6B, CCT7, CCZ1B, CD109, CD164, CD2AP, CD2BP2, CD302, CD320, CD55, CD58, CD99L2, CDA, CDADC1, CDC123, CDC14A, CDC14B, CDC20, CDC23, CDC25A,
CDC26, CDC27, CDC37, CDC37L1, CDC42, CDC42BPA, CDC42BPB, CDC42EP3, CDC42SE2, CDC50CP, CDC5L, CDC6, CDCA4, CDCP1, CDCP2, CDH2, CDHR2, CDIN1, CDIPT, CDK10, CDK13, CDK16, CDK20, CDK5RAP1, CDK8,
CDK9, CDKAL1, CDKL2, CDKL3, CDNF, CDO1, CDON, CDPF1, CEBPZ, CELF1, CENATAC, CENPB, CENPBD1P, CENPC, CENPE, CENPF, CENPH, CENPM, CENPO, CENPP, CENPQ, CENPS, CENPS-CORT, CENPW, CEP104,
CEP120, CEP131, CEP135, CEP162, CEP19, CEP192, CEP250, CEP290, CEP295, CEP41, CEP44, CEP55, CEP57, CEP57L1, CEP70, CEP72, CEP76, CEP78, CEP83, CEP85, CEP89, CEPT1, CERCAM, CERS2, CERS5,
CERS6, CES2, CETN3, CETN4P, CFAP119, CFAP161, CFAP206, CFAP20DC, CFAP210, CFAP263, CFAP298, CFAP300, CFAP36, CFAP410, CFAP44, CFAP52, CFAP61, CFAP69, CFAP70, CFAP91, CFDP1, CFH, CFL1P1, CFLAR-AS1, CGGBP1,
CGRRF1, CHAC2, CHAF1A, CHAMP1, CHCHD10, CHCHD2, CHCHD3, CHCHD5, CHCHD6, CHD4, CHD8, CHD9, CHERP, CHIC1, CHIC2, CHKB, CHKB-CPT1B, CHLSN, CHM, CHMP1A, CHMP2B, CHMP3, CHMP4A, CHMP5, CHPF2,
CHPT1, CHRAC1, CHRNA5, CHRNB1, CHST10, CHST14, CHSY1, CHTF8, CHUK, CIAO1, CIAO2B, CIAO3, CIAPIN1, CIB2, CIBAR1, CIBAR1-DT, CIMIP6, CINP, CIRSR, CISD1, CISD2, CISD3, CIT, CKAP2L, CKAP5,
CLASP2, CLASRP, CLCN3, CLCN4, CLCN7, CLDN12, CLDN23, CLDN7, CLDND1, CLEC11A, CLEC12B, CLEC14A, CLEC16A, CLEC2B, CLHC1, CLINT1, CLIP2, CLIP3, CLK1, CLK2, CLMB, CLN3, CLN5, CLN6, CLNS1A,
CLP1, CLPB, CLPTM1L, CLPX, CLSPN, CLSTN3, CLTA, CLTC, CLU, CLUH, CLYBL, CMAHP, CMAS, CMBL, CMC1, CMC4, CMPK1, CMSS1, CMTM6, CMTR1, CMYA5, CNBP, CNIH1, CNKSR3, CNNM2,
CNNM4, CNOT1, CNOT10, CNOT11, CNOT4, CNOT6L, CNOT7, CNOT8, CNP, CNPY2, CNPY3, CNPY4, CNTLN, COA1, COA3, COA5, COA8, COG1, COG2, COG3, COG5, COG6, COG8, COL16A1, COL18A1,
COL3A1, COL4A5, COL4A6, COL6A1, COL6A4P1, COMMD1, COMMD10, COMMD3, COMMD3-BMI1, COMMD4, COMMD6, COMMD8, COMMD9, COPA, COPB2, COPE, COPG1, COPG2, COPS2, COPS3, COPS4, COPS7A, COPS7B, COPS8, COPS9,
COPZ1, COPZ2, COQ10A, COQ10B, COQ2, COQ3, COQ4, COQ5, COQ7, COQ9, CORO1A, CORO1B, COX10, COX11, COX16, COX17, COX19, COX20, COX4I1, COX5A, COX5B, COX6A1, COX7A1, COX7A2, COX7A2L,
COX7B, COX7C, COXFA4, CPEB3, CPLANE1, CPLANE2, CPNE1, CPNE3, CPNE7, CPOX, CPQ, CPSF1, CPSF6, CPSF7, CPT1B, CPT1C, CPTP, CRAT, CRBN, CREB1, CREB3, CREB3L4, CREB5, CREG1, CRELD1,
CRELD2, CRK, CRKL, CRLF3, CRLS1, CRPPA, CRYL1, CRYZ, CS, CSAD, CSDC2, CSDE1, CSF3, CSGALNACT2, CSNK1G1, CSNK1G2, CSNK1G3, CSNK2A1, CSNK2A2, CSPG4, CSRP2, CST3, CSTF1, CSTF2, CSTF2T,
CSTPP1, CTBP2, CTCF, CTDP1, CTDSP1, CTDSPL2, CTH, CTNNBL1, CTNS, CTR9, CTSA, CTSC, CTSH, CTSO, CTU1, CUL2, CUL3, CUTC, CWC15, CWC22, CWC25, CWC27, CWF19L1, CWF19L2, CXCL1,
CXCL2, CXCL3, CXCL5, CXorf38, CXorf58, CYB561, CYB561A3, CYB5D1, CYB5D2, CYB5R1, CYB5R2, CYB5R5, CYBA, CYCS, CYLD, CYP27A1, CYP2U1, CYP4V2, CYP51A1, CYREN, CYRIB, CYSRT1, CYSTM1, CYTH1, CYTH2,
CYTH3, CYTL1, D2HGDH, DAAM2, DAD1, DAGLA, DAGLB, DANCR, DAP3, DBF4B, DBI, DBIL5P, DBR1, DBT, DCAF1, DCAF10, DCAF11, DCAF13, DCAF15, DCAF16, DCAF17, DCAF6, DCAKD, DCBLD2, DCHS1,
DCPS, DCTN3, DCTN4, DCTN5, DCTN6, DCTPP1, DCUN1D1, DCUN1D2, DCUN1D4, DCUN1D5, DCXR, DDHD2, DDIT3, DDIT4, DDIT4L, DDO, DDOST, DDX1, DDX10, DDX11, DDX11L2, DDX12P, DDX17, DDX19A, DDX19B,
DDX20, DDX23, DDX24, DDX27, DDX39B, DDX3X, DDX41, DDX46, DDX49, DDX5, DDX50, DDX51, DDX52, DDX54, DDX55, DDX59, DDX6, DDX60, DECR1, DEDD, DEF6, DELE1, DEMA1, DENND2C, DENND4A,
DENND5B, DENND6A, DENND6B, DENR, DEPDC1, DEPDC1B, DERA, DERL1, DERL2, DESI1, DESI2, DET1, DFFB, DGAT1, DGCR2, DGCR6, DGKA, DGKD, DGKE, DGKH, DGLUCY, DGUOK, DHCR7, DHFR2, DHODH,
DHRS1, DHRS12, DHRS4, DHRS4L1, DHRS7, DHRS7B, DHTKD1, DHX30, DHX33, DHX34, DHX35, DHX36, DHX37, DHX38, DHX40, DHX57, DHX8, DICER1, DICER1-AS1, DIP2C-AS1, DIRC1, DIS3, DIS3L, DIS3L2, DISC1,
DISP1, DKC1, DKFZP434A062, DLAT, DLC1, DLD, DLG5, DLGAP5, DMAC1, DMAC2, DMAC2L, DMAP1, DMC1, DMGDH, DMPK, DMTF1, DMXL1, DNA2, DNAAF10, DNAAF2, DNAAF4-CCPG1, DNAAF5, DNAAF9, DNAH14, DNAH6,
DNAH7, DNAI3, DNAI4, DNAJA1, DNAJA2, DNAJA3, DNAJB1, DNAJB11, DNAJB14, DNAJB4, DNAJB9, DNAJC1, DNAJC11, DNAJC12, DNAJC13, DNAJC17, DNAJC19, DNAJC22, DNAJC27, DNAJC27-AS1, DNAJC28, DNAJC30, DNAJC5B, DNAJC8, DNAL1,
DNAL4, DNASE1L1, DNASE2, DNMBP-AS1, DNMT3B, DNPH1, DNTTIP2, DOCK1, DOCK10, DOCK6, DOCK7, DOCK9, DOK1, DOK4, DOLK, DOLPP1, DORIP1, DPAGT1, DPCD, DPF2, DPF3, DPH2, DPH5, DPH6, DPM1,
DPM3, DPP9, DPY19L2, DPY19L2P2, DPY19L3, DPY19L4, DPY30, DRAM2, DRC1, DRC5, DRG1, DRG2, DROSHA, DSCC1, DSE, DSN1, DSP, DSTN, DSTYK, DTD2, DTL, DTNBP1, DTWD2, DTX3, DTX3L,
DUS1L, DUS2, DUS4L, DUSP1, DUSP11, DUSP13B, DUSP14, DUSP16, DUSP22, DUSP3, DUT, DVL2, DXO, DYM, DYNC1I2, DYNC1LI1, DYNC1LI2, DYNC2H1, DYNC2I2, DYNC2LI1, DYNLL1, DYNLL2, DYNLRB1, DYNLRB2, DYNLT2,
DYNLT2B, DYNLT3, DYNLT4, DYRK1A, DYRK3, DZANK1, DZIP1, E2F4, E2F6, EAF1, EARS2, EBI3, EBP, EBPL, ECD, ECE2, ECHDC1, ECHS1, ECI1, ECI2, EDC3, EDC4, EDEM1, EDEM2, EDEM3,
EDF1, EDRF1, EED, EEF1AKMT1, EEF1AKMT2, EEF1AKMT3, EEF1B2, EEF1G, EEF2KMT, EEFSEC, EEIG2, EFCAB10, EFCAB12, EFCAB14, EFCAB6, EFCAB7, EFHC2, EFHD1, EFHD2, EFNA1, EFS, EGLN3, EHD4, EHHADH, EID2,
EID2B, EIF1AD, EIF1AX, EIF2A, EIF2AK2, EIF2AK3, EIF2B3, EIF2B4, EIF2D, EIF2S1, EIF2S2, EIF2S3, EIF3A, EIF3D, EIF3E, EIF3H, EIF3I, EIF3J, EIF3K, EIF3L, EIF3M, EIF4B, EIF4E2, EIF4ENIF1, EIF5A2,
EIF6, ELAC1, ELAC2, ELAVL1, ELF1, ELL3, ELMOD2, ELMOD3, ELN, ELOA, ELOB, ELOF1, ELOVL3, ELOVL5, ELP1, ELP4, ELP5, ELP6, EMC10, EMC3, EMC4, EMC7, EMC8, EME1, EMG1,
EML3, EML4, EML5, EMP2, EMSY, ENAH, ENAM, ENDOD1, ENDOG, ENDOU, ENGASE, ENO4, ENPEP, ENPP1, ENPP2, ENSA, ENTPD5, ENTPD7, ENTREP3, ENY2, EP300, EP400, EPAS1, EPB41L3, EPB41L4A-AS1,
EPB41L5, EPC2, EPCIP-AS1, EPHX1, EPM2A, EPM2AIP1, EPN1, EPOP, EPRS1, EPS15, EPS15L1, EPS8, ERAL1, ERBB2, ERCC3, ERCC5, ERCC6, ERCC6L, ERCC6L2-AS1, ERCC8, EREG, ERG28, ERGIC2, ERH, ERI1,
ERI3, ERICH1, ERICH6, ERLEC1, ERLIN1, ERLIN2, ERMAP, ERMARD, ERN1, ERO1A, ERP29, ERP44, ERV3-1, ERVK13-1, ERVMER34-1, ESCO1, ESF1, ESM1, ESPL1, ESR2, ESRRA, ESS2, ESYT2, ETFB, ETFDH,
ETNK2, ETV3, ETV5, EVA1C, EVC, EXD2, EXD3, EXO1, EXO5, EXOC1, EXOC2, EXOC3, EXOC3-AS1, EXOC4, EXOC5, EXOC8, EXOG, EXOSC10, EXOSC3, EXOSC4, EXOSC5, EXOSC6, EXOSC7, EXPH5, EXTL2,
EYA2, EZH1, F10, F11R, F2RL2, FAAP24, FABP3, FABP5, FAF1, FAF2, FAHD2A, FAIM, FAIM2, FAM110A, FAM111B, FAM114A2, FAM120B, FAM135A, FAM138B, FAM149B1, FAM151B, FAM156A, FAM161A, FAM161B, FAM167A,
FAM168A, FAM168B, FAM171B, FAM174A, FAM174C, FAM193A, FAM199X, FAM204A, FAM216A, FAM217B, FAM218A, FAM219B, FAM220A, FAM221B, FAM222B, FAM229B, FAM234A, FAM234B, FAM241A, FAM24B, FAM24B-CUZD1, FAM3C, FAM50A, FAM53A, FAM76A,
FAM76B, FAM86C2P, FAM86FP, FAM86HP, FAM91A1, FAN1, FANCA, FANCC, FANCF, FANCG, FANCL, FAP, FAR1, FARP2, FARS2, FARSA, FARSB, FASTKD1, FASTKD2, FASTKD3, FASTKD4, FASTKD5, FAU, FAXDC2, FBF1,
FBH1, FBLN7, FBXL12, FBXL13, FBXL17, FBXL18, FBXL19-AS1, FBXL2, FBXL20, FBXL3, FBXL6, FBXL9P, FBXO11, FBXO17, FBXO2, FBXO24, FBXO25, FBXO28, FBXO3, FBXO30, FBXO31, FBXO36, FBXO4, FBXO42, FBXO45,
FBXO46, FBXO7, FBXW11, FBXW2, FBXW4, FBXW9, FCF1, FCGRT, FCHSD1, FCHSD2, FCSK, FDFT1, FDPS, FDX1, FDX2, FDXACB1, FECH, FEM1A, FEM1C, FER1L5, FERMT3, FES, FGF14-IT1, FGFR1, FH,
FHIP1B, FHIP2B, FHIT, FIBIN, FICD, FIG4, FIGN, FIGNL1, FILIP1, FILIP1L, FIRRM, FITM2, FKBP10, FKBP15, FKBP3, FKBP4, FKBP7, FKBP8, FKTN, FLACC1, FLCN, FLJ30679, FLJ37035, FLJ42351, FLNC,
FLOT2, FLT3LG, FLVCR1, FLVCR1-DT, FLYWCH1, FMC1, FMN1, FMNL1, FMO4, FMO5, FMR1, FN3K, FNBP1L, FNBP4, FNDC3A, FNDC4, FNIP1, FNIP2, FNTA, FOLR3, FOSL2, FOXD2, FOXK2, FOXM1, FOXN2,
FOXN3, FOXO4, FOXP1, FOXP2, FOXP4, FOXRED2, FPGS, FPGT, FPGT-TNNI3K, FRA10AC1, FRG1, FRG1BP, FRK, FRMD6, FRMD8, FRRS1, FRS2, FRYL, FSAF1, FSBP, FSD1, FSD1L, FSTL3, FTO, FTSJ1,
FUBP3, FUNDC1, FUZ, FXR1, FXR2, FXYD5, FYRD1, FZD2, FZD9, G2E3, G3BP1, G3BP2, GAA, GAB1, GABPA, GADD45A, GAK, GAL3ST4, GALE, GALK2, GALM, GALNS, GALNT11, GALNT7, GALT,
GAN, GANC, GAPVD1, GAR1, GARIN5A, GARS1, GART, GAS1, GAS2L1, GAS2L3, GAS7, GATAD1, GATAD2A, GATAD2B, GATB, GBA1, GBA2, GBF1, GBGT1, GBP2, GCA, GCC2, GCNT2, GDAP2, GDI2,
GDPD1, GDPD5, GEMIN2, GEMIN4, GEMIN6, GEMIN8, GEMIN8P4, GFER, GFM1, GFOD2, GFOD3P, GFPT1, GFUS, GGACT, GGCX, GGH, GGPS1, GGT5, GGT7, GHDC, GHITM, GIGYF2, GIN1, GINS1, GINS3,
GINS4, GIPC1, GIT1, GJA1, GK5, GLA, GLB1, GLE1, GLI4, GLIPR1L1, GLIPR2, GLMP, GLO1, GLOD4, GLRB, GLTP, GLUD1, GLYATL1, GLYCTK, GM2A, GMDS, GMEB1, GMEB2, GMFB, GMPPA,
GMPPB, GMPR, GMPS, GNA12, GNAQ, GNAS-AS1, GNB1, GNB1L, GNE, GNG11, GNG3, GNGT2, GNL2, GNL3, GNL3L, GNPAT, GNPDA1, GNPDA2, GNPNAT1, GNPTAB, GNPTG, GNRHR2, GNS, GOLGA1, GOLGA2,
GOLGA4, GOLGA5, GOLGA7, GOLGA8B, GOLGB1, GOLIM4, GOLM2, GOLPH3L, GOLT1B, GON7, GOPC, GORASP1, GOSR1, GOSR2, GOT1, GOT2, GPAA1, GPALPP1, GPAM, GPAT3, GPATCH1, GPATCH11, GPATCH2, GPATCH2L, GPATCH3,
GPATCH4, GPATCH8, GPBP1, GPBP1L1, GPC2, GPD1L, GPER1, GPHN, GPHRA, GPKOW, GPN3, GPR107, GPR155, GPR161, GPR162, GPR173, GPR176, GPR3, GPR39, GPR63, GPR75, GPR75-ASB3, GPRC5A, GPRC5B, GPS1,
GPSM1, GPX4, GPX7, GRAMD1A, GRAMD2B, GRB2, GRINA, GRIPAP1, GRK3, GRK4, GRK6, GRPEL1, GRPEL2, GRSF1, GRWD1, GSE1, GSPT2, GSTA4, GSTCD, GSTK1, GSTM2, GSTM3, GSTO2, GSTP1, GSTZ1,
GTF2A1, GTF2B, GTF2E1, GTF2E2, GTF2F1, GTF2F2, GTF2H2C, GTF2H2C_2, GTF2H3, GTF2IRD1, GTF3A, GTF3C1, GTF3C2, GTF3C3, GTF3C5, GTPBP10, GTPBP8, GTSE1-DT, GUF1, GUK1, GUSB, GUSBP11, GUSBP5, GXYLT1, GYG1,
H1-0, H1-10, H1-10-AS1, H1-4, H2AC11, H2AC16, H2AC20, H2AC25, H2AC4, H2AC6, H2AC8, H2AZ1, H2BC10, H2BC11, H2BC15, H2BC21, H2BC26, H2BC4, H2BC5, H2BC6, H2BC8, H2BP1, H3-3A, H3C6, H3P6,
H4C3, H4C5, H4C8, H6PD, HACD1, HACD3, HACD4, HACL1, HADHA, HADHB, HAR1B, HARBI1, HARS2, HASPIN, HAT1, HAUS2, HAUS3, HAUS5, HAUS6, HAX1, HBD, HBE1, HBP1, HBS1L, HCCS,
HCFC2, HCG25, HCST, HDAC1, HDAC11, HDAC2, HDAC3, HDAC5, HDAC6, HDAC8, HDGFL2, HDHD2, HDHD5-AS1, HDLBP, HEATR1, HEATR5A, HEATR5B, HEBP2, HECTD4, HELB, HELLS, HELQ, HEMK1, HEMK2, HENMT1,
HEPACAM, HERC1, HERC3, HERC4, HERPUD1, HERPUD2, HES1, HES4, HEXA, HEXA-AS1, HEXIM1, HEXIM2, HFM1, HGF, HGS, HHIPL1, HIBCH, HIF1AN, HIGD1A, HIGD2A, HIGD2B, HIKESHI, HILPDA, HINFP, HIPK1
